microRNA set: Virion - Flavivirus
Species: Homo sapiens
Database: miEAA, KEGG mature

microRNAs (160):
hsa-miR-2114-3p, hsa-miR-30b-3p, hsa-miR-6799-5p, hsa-miR-7847-3p, hsa-miR-4455, hsa-miR-766-3p, hsa-miR-4695-5p, hsa-miR-6134, hsa-miR-7112-5p, hsa-miR-149-5p, hsa-miR-548aj-5p, hsa-miR-3667-5p, hsa-miR-518a-3p, hsa-miR-5089-5p, hsa-miR-7158-3p, hsa-miR-6502-3p, hsa-miR-6871-3p, hsa-miR-3192-5p, hsa-miR-6779-5p, hsa-miR-6500-3p, hsa-miR-4435, hsa-miR-6512-3p, hsa-miR-4728-5p, hsa-miR-1228-3p, hsa-miR-1252-3p,
hsa-miR-6785-5p, hsa-miR-6883-5p, hsa-miR-6881-3p, hsa-miR-6516-5p, hsa-miR-6513-5p, hsa-miR-619-5p, hsa-miR-6086, hsa-miR-1225-3p, hsa-miR-7106-5p, hsa-miR-4636, hsa-miR-6849-3p, hsa-miR-4732-3p, hsa-miR-3975, hsa-miR-6756-3p, hsa-miR-944, hsa-miR-3913-5p, hsa-miR-5580-5p, hsa-miR-3187-3p, hsa-miR-6878-5p, hsa-miR-219b-3p, hsa-miR-1233-3p, hsa-miR-508-5p, hsa-miR-6511a-5p, hsa-miR-4252, hsa-miR-4257,
hsa-miR-2467-5p, hsa-miR-455-3p, hsa-miR-518c-3p, hsa-miR-7703, hsa-miR-6746-5p, hsa-miR-4316, hsa-miR-6506-5p, hsa-miR-6893-5p, hsa-miR-25-5p, hsa-miR-451b, hsa-miR-7160-5p, hsa-miR-6888-5p, hsa-miR-7851-3p, hsa-miR-665, hsa-miR-6840-3p, hsa-miR-6499-3p, hsa-miR-4537, hsa-miR-203b-3p, hsa-miR-1910-3p, hsa-miR-548g-5p, hsa-miR-518e-3p, hsa-miR-1288-5p, hsa-miR-335-5p, hsa-miR-450a-1-3p, hsa-miR-6851-5p,
hsa-miR-3929, hsa-miR-3188, hsa-miR-4668-5p, hsa-miR-490-3p, hsa-miR-6880-5p, hsa-miR-4683, hsa-miR-556-5p, hsa-miR-4698, hsa-miR-650, hsa-miR-1827, hsa-miR-596, hsa-miR-7111-3p, hsa-miR-3065-3p, hsa-miR-877-3p, hsa-miR-6720-5p, hsa-miR-4786-5p, hsa-miR-4793-3p, hsa-miR-495-5p, hsa-miR-887-5p, hsa-miR-6501-3p, hsa-miR-6884-5p, hsa-miR-4781-3p, hsa-miR-3127-3p, hsa-miR-548x-5p, hsa-miR-6780a-5p,
hsa-miR-940, hsa-miR-1468-3p, hsa-miR-6788-5p, hsa-miR-4478, hsa-miR-302f, hsa-miR-3667-3p, hsa-miR-1273h-5p, hsa-miR-6780a-3p, hsa-miR-6872-3p, hsa-miR-197-3p, hsa-miR-3122, hsa-miR-548f-5p, hsa-miR-518d-3p, hsa-miR-4699-3p, hsa-miR-4484, hsa-miR-4635, hsa-miR-4740-3p, hsa-miR-4701-5p, hsa-miR-6761-5p, hsa-miR-4755-3p, hsa-miR-4722-5p, hsa-miR-3689c, hsa-miR-302d-5p, hsa-miR-6807-5p, hsa-miR-34b-3p,
hsa-miR-6808-5p, hsa-miR-2467-3p, hsa-miR-6125, hsa-miR-550b-2-5p, hsa-miR-377-5p, hsa-miR-3670, hsa-miR-4433a-3p, hsa-miR-518b, hsa-miR-3689a-3p, hsa-miR-3689b-3p, hsa-miR-3689d, hsa-miR-548s, hsa-miR-4649-3p, hsa-miR-6765-5p, hsa-miR-518f-3p, hsa-miR-4768-3p, hsa-miR-3614-5p, hsa-miR-3612, hsa-miR-302b-5p, hsa-miR-6131, hsa-miR-548aw, hsa-miR-1227-3p, hsa-miR-658, hsa-miR-3662, hsa-miR-3197,
hsa-miR-148b-3p, hsa-miR-3663-5p, hsa-miR-4716-5p, hsa-miR-30c-1-3p, hsa-miR-30c-2-3p, hsa-miR-485-5p, hsa-miR-588, hsa-miR-4696, hsa-miR-6823-3p, hsa-miR-149-3p
